Organism: Mus musculus (genes given as human orthologs)
Source: Harmonizome dataset MPO Gene-Phenotype Associations
Set type: phenotype
Association: gene-phenotype associations from phenotyping studies of knockout mice
Measurement: association by various assays depending on phenotype

Genes (64):
A4GNT, AGR2, AIRE, ATP2A2, ATP4A, ATP4B, BHLHA15, CA2, CA9, CCKBR, CLDN18, CYBB, CYLD, DCN, ERBB3, EZR, FGF10, FOXL1, FUT7, GAST, GDF11, GPX7, GRHL3, HHIP, HNF1A,
HRH2, IL6ST, INHA, IQGAP1, KCNE2, KCNQ1, KEAP1, KITLG, KRT4, MCOLN1, NEUROG3, NFKB2, NKX6-3, OCLN, PDX1, PLG, RAG2, RUNX3, SEC23B, SHARPIN, SHH, SLC26A9, SLC4A2, SLC9A1, SLC9A2,
SLC9A4, SMAD1, SMAD4, SPDEF, SST, SYTL2, TFF1, TFF2, TGFB1, THBS1, TP63, TRIM50, TTC7A, VSIG1

Gene list: abnormal stomach mucosa morphology
any structural anomaly of the mucous layer of the stomach wall which contains the gastric pits and glands, and consists of epithelium, lamina propria, and the muscularis mucosae (Mammalian Phenotype Ontology, MP_0010792)
Link: http://www.informatics.jax.org/searches/Phat.cgi?id=MP:0010792
